Organism: Homo sapiens
Source: Harmonizome
curated annotations of genes with biological processes

## walking behavior
Genes: DRD1, DRD2, SPTBN4

## CAMKK-AMPK signaling cascade
Genes: CAMKK2, IRGM, PRKAA1

## carotene metabolic process
The chemical reactions and pathways involving carotenes, hydrocarbon carotenoids. (Gene Ontology, GO_0016119)
Genes: BCO1, BCO2

## AMP catabolic process
The chemical reactions and pathways resulting in the breakdown of AMP, adenosine monophosphate. (Gene Ontology, GO_0006196)
Genes: AMPD3, NT5C1A, NT5E, SORD

## negative regulation of serotonin uptake
Any process that stops, prevents, or reduces the frequency, rate or extent of the directed movement of serotonin into a cell. (Gene Ontology, GO_0051612)
Genes: GPM6B, NOS1, SNCA

## tRNA C3-cytosine methylation
Genes: DALRD3, METTL8

## mucopolysaccharide metabolic process
The chemical reactions and pathways involving mucopolysaccharide. (Gene Ontology, GO_1903510)
Genes: CHST1, DSE, DSEL, HYAL1, TNFAIP6

## glycolate biosynthetic process
The chemical reactions and pathways resulting in the formation of glycolate, the anion of hydroxyethanoic acid (glycolic acid). (Gene Ontology, GO_0046295)
Genes: PARK7

## cellular response to sorbitol
Any process that results in a change in state or activity of a cell (in terms of movement, secretion, enzyme production, gene expression, etc.) as a result of a sorbitol stimulus. (Gene Ontology, GO_0072709)
Genes: MAPK13

## regulation of protein monoubiquitination
Any process that modulates the frequency, rate or extent of protein monoubiquitination. (Gene Ontology, GO_1902525)
Genes: BIRC2, FANCM, PDCD6, PEF1, UBB

## desmosome disassembly
The controlled breakdown of a desmosome. A desmosome is a patch-like intercellular junction found in vertebrate tissues, consisting of parallel zones of two cell membranes, separated by an space of 25-35 nm, and having dense fibrillar plaques in the subjacent cytoplasm. (Gene Ontology, GO_0035921)
Genes: SNAI2

## NAD-cap decapping
Genes: DXO, NUDT12, NUDT16

## radial spoke assembly
Genes: RSPH4A, RSPH9

## creatinine metabolic process
The chemical reactions and pathways involving creatinine, 2-amino-1,5-dihydro-1-methyl-4H-imidazol-4-one, an end product of creatine metabolism and a normal constituent of urine. (Gene Ontology, GO_0046449)
Genes: MME

## caveola assembly
The aggregation, arrangement and bonding together of a set of components to form a caveola. A caveola is a plasma membrane raft that forms a small pit, depression, or invagination that communicates with the outside of a cell and extends inward, indenting the cytoplasm and the cell membrane. (Gene Ontology, GO_0070836)
Genes: CAV1, CAV2, CAV3, EMP2, PACSIN2

## positive regulation of gonad development
Genes: CITED2, DHX37, NR5A1, SOX9, SRY, WT1

## pyrimidine ribonucleoside triphosphate metabolic process
The chemical reactions and pathways involving pyrimidine ribonucleoside triphosphate, a compound consisting of a pyrimidine base linked to a ribose sugar esterified with triphosphate on the sugar. (Gene Ontology, GO_0009208)
Genes: AK4, ENTPD4

## glycine decarboxylation via glycine cleavage system
The chemical reactions and pathways resulting in the breakdown of glycine by oxidative cleavage to carbon dioxide, ammonia, and a methylene group, mediated by enzymes of the glycine cleavage complex. (Gene Ontology, GO_0019464)
Genes: AMT, GCSH, GLDC

## N-glycan fucosylation
The process of transferring a fucosyl group to an N-glycan. An N-glycan is the carbohydrate portion of an N-glycoprotein when attached to a nitrogen from asparagine or arginine side-chains. (Gene Ontology, GO_0036071)
Genes: FUT6, FUT8

## response to disaccharide
Any process that results in a change in state or activity of a cell or an organism (in terms of movement, secretion, enzyme production, gene expression, etc.) as a result of a disaccharide stimulus. (Gene Ontology, GO_0034285)
Genes: KHK

## forebrain neuroblast division
The division of a neuroblast located in the forebrain. Neuroblast division gives rise to at least another neuroblast. (Gene Ontology, GO_0021873)
Genes: DCT, FGFR2

## vitamin A transport
The directed movement any form of vitamin A into, out of or within a cell, or between cells, by means of some agent such as a transporter or pore. Vitamin A is any of several retinoid derivatives of beta-carotene, primarily retinol, retinal, or retinoic acid. (Gene Ontology, GO_0071938)
Genes: STRA6

## L-serine transport
The directed movement of L-serine, the L-enantiomer of 2-amino-3-hydroxypropanoic acid, into, out of or within a cell, or between cells, by means of some agent such as a transporter or pore. (Gene Ontology, GO_0015825)
Genes: SFXN1, SLC1A4, SLC38A2, SLC38A5

## positive regulation of protein geranylgeranylation
Any process that activates or increases the frequency, rate or extent of protein geranylgeranylation. (Gene Ontology, GO_2000541)
Genes: MUSK

## regulation of interleukin-2-mediated signaling pathway
Any process that modulates the frequency, rate or extent of interleukin-2-mediated signaling pathway. (Gene Ontology, GO_1902205)
Genes: PTPN2

## regulation protein catabolic process at presynapse
Genes: RAB26

## vitamin K catabolic process
The chemical reactions and pathways resulting in the breakdown of any of the forms of vitamin K, quinone-derived vitamins which are involved in the synthesis of blood-clotting factors in mammals. (Gene Ontology, GO_0042377)
Genes: CYP4F11, CYP4F12, CYP4F2

## cellular response to oxygen radical
Any process that results in a change in state or activity of a cell (in terms of movement, secretion, enzyme production, gene expression, etc.) as a result of an oxygen radical stimulus. An oxygen radical is any oxygen species that carries a free electron; examples include hydroxyl radicals and the superoxide anion. (Gene Ontology, GO_0071450)
Genes: ADPRS

## positive regulation of lactation
Any process that activates or increases the frequency, rate or extent of lactation. (Gene Ontology, GO_1903489)
Genes: PRL, XBP1

## negative regulation of trophoblast cell migration
Any process that stops, prevents or reduces the frequency, rate or extent of trophoblast cell migration. (Gene Ontology, GO_1901164)
Genes: ACVR1C, ARHGDIB, CALR, GJA1, NODAL, TIMP1


Collection: GO Biological Process Annotations 2023
